Organism: Danio rerio
Source: Gene Ontology annotations
Aspect: biological process
Evidence codes: IBA biological aspect of ancestor; ISS sequence or structural similarity

Genes annotated directly (4):
- wdr81 (WD repeat domain 81): involved in, ISS; IBA
- atg5 (ATG5 autophagy related 5 homolog (S. cerevisiae)): involved in, IBA
- atg4b (autophagy related 4B, cysteine peptidase): involved in, IBA
- atg4da (autophagy related 4D, cysteine peptidase a): involved in, IBA

GO term: aggrephagy
The selective degradation of protein aggregates by macroautophagy.
Identifier: GO:0035973
Parent terms: is a macroautophagy
